# RORB (RAR related orphan receptor B)

Organism: Homo sapiens
Source: RegNetwork

Targets (13):
NME2, NCOA6, PNRC1, BMAL1, MAP6, PNRC2, UBE2I, NRIP2, NME1, PSMC4, NCOA1, NPPA, NRIP1
